Organism: Homo sapiens
Source: Harmonizome dataset GTEx Tissue-Specific Aging Signatures
Set type: tissue sample
Association: gene-tissue sample associations by differential expression of gene across tissue samples
Measurement: gene expression by RNA-seq

Increased expression (250):
SCN1B, HPN, PTCHD4, GLDN, HHATL, ADGRE4P, CERKL, VENTX, LRRC25, LY6D, ADH4, PARVG, FMO3, EDA2R, B3GALT2, ARHGEF10L, RHBDF2, GAS6-AS1, TRDN, ADAM28, SSH2, SIGLEC8, OSBPL3, CYP2J2, LMO3,
RYR1, MKX, LILRB5, TFAP2C, PIK3R5, GPR82, SLC1A3, CPNE8, ASCL2, CSF2RA, CARD11, CCDC88B, TNFSF13, LAT2, TRIM22, FMNL1, PPARGC1A, TLR2, CELF2, IL10RA, WNT5A, ZNF676, SCNN1A, MCTP1, CXCL14,
MS4A4E, PPFIBP2, IKZF1, SPATA18, LYST, ARHGAP45, SLC6A12, GDF15, RUNX3, IL18, VIM-AS1, KCNMB4, RUBCNL, PYGL, MDM2, LINGO3, SGK3, DISP1, CXCR6, PRSS36, PTPN22, TBC1D12, PTGS1, GRIK4, FCGR2B,
HCLS1, ADGRG6, FMNL2, PLCB2, PARP15, LINC00475, SESN1, P2RY1, SLAMF6, PRKAA2, HSPA7, AANAT, DLG2, VWCE, NCF4, DOCK10, LIF, INPP5D, FGD3, TCHH, PTPRC, EXTL1, PPP2R2B, MYO1F, KLRK1,
TMSB4X, PCED1B-AS1, UAP1L1, CCNJ, VAV3, ALOX5, LAMA3, LCP2, TONSL, ARHGAP9, PTGDS, PIK3R1, BHLHE22, DUXAP8, CACHD1, CSF1R, ST8SIA4, TLR7, C2, MEFV, TFCP2L1, GPR132, CES3, TNFAIP2, MAF,
GPRC5B, ANO9, ZMAT3, GALNT17, TNFSF8, RGS18, APOBEC3H, CD33, ITGB8, THEMIS2, FCGR3A, PARP8, DOK2, MIR34AHG, VNN1, DDB2, CGN, LILRA1, LNCTAM34A, PHLDA3, CD8A, JAML, TPT1P4, RASGRP1, SLC12A1,
TMC8, USP53, DSE, FYB1, RASSF5, PRDM1, TSHZ3, CHN2, CD3D, TFEC, CLEC7A, VAV1, GZMA, CD37, MRAP, RIN2, BLNK, CYTH4, CD300A, CLIC5, CP, SIRPG, IPCEF1, CASP1, MFAP4,
ZBTB18, CIMAP3, SEC14L6, STK32A, RASSF8, TM6SF1, MNDA, RBPJ, TLR5, SYNPO2, RGMA, FABP6, ARHGAP30, VIT, RHOH, TRBC1, KCTD12, TMIGD3, CRLF1, CCDC93, IL7R, IKZF3, SLCO2B1, GFI1, LPAR3,
BBC3, MAN1C1, CLEC2D, C5AR2, S100A4, CD96, IGFN1, KIAA1217, FCHO2, CORO1A, MARCHF1, FAM177B, SNX16, CARD9, DNAJC25, SPART-AS1, DLEU7, MS4A6A, PCOLCE, TRIB2, CALHM6, TMSB4XP8, STAB1, JAK2, RNASE6,
CDKN1A, BAX, ADORA2B, CD3E, LST1, ZNF320, RASSF1-AS1, ITGA4, YPEL2, DDX11, SOX6, RAB3IL1, FFAR4, OTULINL, CABP4, ADAMDEC1, EHF, ACOT11, PTPRO, LAIR1, STXBP6, LINC01315, KLHL24, RAC2, KCNMB1

Decreased expression (250):
FUT8, GRM3, PHF21B, SEMA7A, TMEM164, ABCB4, PTPN3, FAM234A, OSBPL6, CISD1, RFLNB, TTLL12, SALL4, NRBP1, P3H2, PKNOX2, COL15A1, VPS25, SV2A, CYP11B2, INPP5A, BCOR, ERV3-1, RAB3B, AAR2,
RPL39L, RTN2, ACE, TEKT2, SMIM10L1, RPH3AL, TGIF2, PCLO, GABRD, ZNF117, CLGN, CRADD, PNMA3, RADX, TMEM53, DCUN1D5, AGRP, KRABD1, MAML3, SLC35F3, CTXND1, NTNG2, TDRD9, CA2, RNF7,
SLC13A5, EPHB4, BCHE, ALPK3, TUFT1, DACH1, MARCHF3, CHST2, DGKD, TMT1B, PRTG, HSPB7, TOMM34, HMGB3, PIGS, SACS, CHST13, NIM1K, SPRY3, VPREB3, SLC37A2, KCNE5, CNNM3, PEG10, GPSM1,
TMEM121, PEX5, FTCD, EPB41L4B, AMOTL1, BLMH, ZNRF1, SDS, ANK3, BSN, PCDH17, NPR3, PROB1, GRAMD1C, KCNK1, GRIN2D, SHROOM3, RAF1, ZMIZ1-AS1, TRIB3, HOXB8, MAGEL2, TBC1D13, PCDHGA11, PEX14,
SMOX, TMEM63B, BCL7A, PACS1, LRRC17, URB1-DT, NLRP2, PTS, MARK1, CBX6, TACC2, TMCO4, NRTN, ATP2B2, GRIN3A, HAO2, ABCA5, FOXJ2, GSEC, DHRS4, ALDOB, ECE1, BCAR1, S1PR5, SCN5A,
TATDN2, PDE2A, CDC42EP1, FITM1, XPO5, AGO1, TIAM2, DUSP26, RASAL1, ETFA, TBXA2R, ARL3, HOXA2, ATG9A, EVA1A, TRAPPC4, NKIRAS2, MTHFS, F8A1, SRXN1, EMC10, ATP2B3, SPDYE3, MED12L, TMEM132E,
DCTD, CALN1, ERF, KCNK9, CFAP74, CIAPIN1, HTR4, ALDH1A2, FAM32A, TECPR2, CYP27B1, CCL21, MAP2K3, PCIF1, RSPH14, NECAP1, SPECC1, MC2R, GEMIN2, EIF3B, CPNE5, SMG5, PCYT1B, CCDC144CP, PKIA,
SLC7A1, SLC25A44, ST20-AS1, CMSS1, BTBD9, SYNPO2L, PNMA6A, CLSTN1, SPATC1L, TRIM36, TBX1, NPAS1, SYPL2, AKT2, TSPAN17, MACROH2A2, FAXC, LINC01537, ALYREF, RAB11FIP5, ZDHHC23, ELP3, BACE1, SZRD1, EVX1,
PIK3CD-AS2, NFIC, MAPKAPK3, QSOX1, FAM162A, RAI14, CASK, P2RY8, ATP10A, PDE6D, ARHGAP28, NETO2, GJB3, TRPC4, NMT2, PAK6, QTRT2, TSEN2, TTK, COL1A1, AP2S1, H3P6, ID2-AS1, CFAP157, RANBP17,
PMS2P1, CCDC136, TRAPPC9, SMARCD1, AP3M2, KIF2C, F11R, LSR, PRKCQ, SARNP, PMS2P4, CPT1A, RGS3, AUNIP, LRRC41, PPP2R5D, LYPLA2, NEFM, TICRR, ZFPM1, RPS2P32, PANX2, TDP1, ACP2, PITPNM3

Gene set: GTEx AdrenalGland 20-29 vs 50-59
aging signature described by "GTEx [Tissue] [Background Age] vs [Sample Age]" (Genotype Tissue Expression)
